# aromatic amino acid transport

Organism: Pseudomonas aeruginosa PAO1
Source: Gene Ontology annotations
Aspect: biological process
Evidence codes: IEA electronic annotation

The directed movement of aromatic amino acids, amino acids with aromatic ring, into, out of or within a cell, or between cells, by means of some agent such as a transporter or pore.

Genes annotated directly (2):
- mtr (tryptophan permease): involved in, IEA
- PA1916 (amino acid permease): involved in, IEA

Further genes annotated to more specific terms (1):
PA5504

Identifier: GO:0015801
Parent terms: is a carboxylic acid transport; is a nitrogen compound transport
Child terms with annotated genes: L-histidine transmembrane transport (1)
